TBX18 (T-box transcription factor 18)
Homo sapiens, ChIP-Atlas target genes

Method: ChIP-seq peaks within 1 kb of the transcription start site, averaged over public experiments; at most 1,000 genes are listed

Genes ranked by mean peak score (331):
ZNF595, OPLAH, NDUFAB1, ATP5F1E, UBE3C, LZTR1, PRAME, ZSCAN31, SEC24C, TSLIG1, RBBP4, CLPX, NPAS4, IMPACT, UTP11, POLR2J3, HTR5A, PPIL2, NUP214, SUMO3, NAGLU, CEP85L, SFT2D2, WASHC2C, UFD1,
CDC45, STRIP1, RTL10, GNB1L, P4HB, FEM1A, ASIC4, SLC25A6, ARID4A, CCDC124, GAGE2C, GAGE2B, GAGE2A, TOP3B, DGCR8, GTF2H4, MAPK1, TYW2, PGP, UBE2L3, TXLNA, RNF130, MRPL40, HIRA, ZNF74,
STK40, TRMT2A, RANBP1, MAPKAPK5, SRRT, F2RL3, MED15, P2RX6, TARBP2, DOLPP1, GP1BB, ZCCHC7, NAPEPLD, SLC35E2B, THAP7, SNAP29, PI4KA, VARS1, TBX6, RPS6KC1, PLEKHF2, PDE4A, E2F6, WDR74, LUC7L2,
IBA57, CCZ1B, LMO2, DYNC2I2, NBPF1, RBM33, PPP5D1P, CALM3, ENO1, USP31, MPND, GEMIN7, CIZ1, NUDT18, CCRL2, PPFIA4, HIC2, CHD1, FNBP1, UBE2E3, CCDC88A, ZBTB14, MKNK2, CHCHD2, AKR1E2,
VDAC2, TMEM185B, PSMD5, IQSEC3, KIFAP3, ZNF280D, TPGS1, MCUR1, PDAP1, C1orf174, BUD31, AGPS, DCTD, AURKAIP1, UCKL1, UBA5, PRPSAP1, CABIN1, NELFA, URGCP, UBE2D4, CXXC1, NTPCR, TRPC4AP, NR1H3,
C22orf39, ALKBH3, ACP2, XKR7, PANK4, NCOA5, GCN1, WSB1, RIMBP3C, RIMBP3B, EZR, ADGRB3, TMED1, PARL, WDPCP, VPS29, RAD9B, NUDCD3, HEMK2, MDH1, FGGY, ZNF487, RNF32, MYCL, FBXW11,
CHMP4B, TCEA2, KAT5, IPO13, HM13, CAPN15, AFG3L2, TRMO, RBM14-RBM4, RBM14, IL1R1, EIF2D, AKR1A1, NSUN5, IFRD2, C15orf61, PRKCSH, CD320, ODAD3, CRKL, ZNF428, LEMD2, CALR3, C19orf44, ZGPAT,
KDM7A, CSTF1, AURKA, ARFRP1, SLC33A2, CCDC174, CLPB, HACD2, TRUB2, PDE12, NUPR1, MCOLN1, COQ4, ALG6, TCAF2, SUMO2, MCM9, C1orf159, UQCC2, GNL3L, NRBF2, DGCR6L, UPF1, SRSF6, RRP1B,
HSF2BP, TOR1AIP1, CCAR2, SRRM2, NOP16, HIGD2A, TSC2, NTHL1, NDUFS7, MMACHC, CCDC163, STK25, SDF2L1, HPCA, PUM1, HES4, BMP8B, GDAP1, HPN, GORASP2, GET4, GABPB2, TMEM41A, HDAC4, WDR89,
TMCC2, SET, RAD50, PSMD3, MAPKAP1, CASC3, GTPBP2, TRAPPC2L, NOS3, KLHL12, GALNS, HNRNPH1, CLCN7, BRD2, OR8G2P, BANP, TM2D3, MLH1, EPM2AIP1, ZNF248, TM9SF4, RTEL1, REPIN1, RAD52, FMC1-LUC7L2,
FMC1, WTAP, SOD2, PMS2, GNB2, AIMP2, ZC3H18, SSBP1, NETO2, MRPS15, DCPS, B3GALT4, NME2, MAN2C1, ALDOA, SFXN1, PPP1R12B, GFER, DAZAP1, ATL3, TSNAXIP1, DYNLT4, RELA, RANBP10, IP6K1,
BTBD19, UBXN2A, NFYC, ZNF583, DFFA, ATXN7L2, TSEN15, SREBF1, NAA60, MALSU1, LRP2BP, ANKRD37, TBC1D17, PRMT3, PHF19, CYREN, AKT1S1, SPPL3, RCCD1, HPS5, GTF2H1, CSDE1, USP42, SCAMP3, TMEM129,
TACC3, ANKRD13D, ZNF593, SNRNP70, MPZL3, C1orf232, TPBGL, SCRIB, CFAP410, FASN, AP2A2, TNXB, METTL8, DCAF17, CMTR1, USE1, SMARCA4, TOE1, MUTYH, ATAD3A, NT5C, ZNF239, THOC3, NCOA7, MRPS33,
GAA, DCAF10, C1orf216, CCNL1, TSR3, GNPTG
